Organism: Rattus norvegicus
Source: Gene Ontology annotations
Aspect: biological process
Evidence codes: IMP mutant phenotype; ISO sequence orthology

Genes annotated directly (6):
- Col4a3 (collagen type IV alpha 3 chain): acts upstream of or within positive effect, ISO
- Mir193 (microRNA 193): involved in, IMP (occurs in myocardium; results in division of microvascular endothelial cell) PMID:28735866
- Mir29b-3 (microRNA mir-29b-3): involved in, IMP (occurs in myocardium; occurs in microvascular endothelial cell) PMID:28315330
- Mir29b1 (microRNA 29b-1): involved in, IMP (occurs in myocardium; occurs in microvascular endothelial cell) PMID:28315330
- Mir29b2 (microRNA 29b-2): involved in, IMP (occurs in myocardium; occurs in microvascular endothelial cell) PMID:28315330
- Tsc2 (TSC complex subunit 2): involved in, IMP PMID:11553313

Genes annotated directly: involved in, ISO (24):
- Ccl2 (C-C motif chemokine ligand 2)
- Dlk1 (delta like non-canonical Notch ligand 1)
- Flt1 (Fms related receptor tyrosine kinase 1)
- Mef2c (myocyte enhancer factor 2C)
- Mir126a (microRNA 126a)
- Mir129-1 (microRNA 129-1)
- Mir129-2 (microRNA 129-2)
- Mir132 (microRNA 132)
- Mir133b (microRNA 133b)
- Mir152 (microRNA 152)
- Mir15b (microRNA 15b)
- Mir20b (microRNA 20b)
- Mir24-1 (microRNA 24-1)
- Mir24-2 (microRNA 24-2)
- Mir30b (microRNA 30b)
- Mir30e (microRNA 30e)
- Mir322 (microRNA 322)
- Mir322-2 (microRNA mir-322-2)
- Mir34a (microRNA 34a)
- Mir487b (microRNA 487b)
- Mir503 (microRNA 503)
- Mir503-2 (microRNA mir-503-2)
- Mir98 (microRNA 98)
- Pparg (peroxisome proliferator-activated receptor gamma)

GO term: negative regulation of vascular endothelial cell proliferation
Any process that stops, prevents or reduces the frequency, rate or extent of vascular endothelial cell proliferation.
Identifier: GO:1905563
Synonyms: down regulation of vascular endothelial cell proliferation; down-regulation of vascular endothelial cell proliferation; downregulation of vascular endothelial cell proliferation
Parent terms: is a negative regulation of endothelial cell proliferation; is a regulation of vascular endothelial cell proliferation
Regulates: negatively regulates vascular endothelial cell proliferation
